PSMD13 (Homo sapiens): relations recorded in MSigDB transcription factor motif sets

PSMD13 has its expression controlled by ELK1; ETS1; ETV7; GABPA; GABPB1; GABPB2; KAT2B.